positive regulation of endopeptidase activity
Danio rerio, Gene Ontology annotations

Any process that increases the frequency, rate or extent of endopeptidase activity, the endohydrolysis of peptide bonds within proteins.

Identifier: GO:0010950
Parent terms: is a positive regulation of peptidase activity; is a regulation of endopeptidase activity
Aspect: biological process
Evidence codes: IDA direct assay; IMP mutant phenotype; IPI physical interaction

Genes annotated directly (6):
- bcl2l16 (BCL2 like 16): acts upstream of or within, IDA PMID:23942336
- esco2 (establishment of sister chromatid cohesion N-acetyltransferase 2): acts upstream of or within, IMP PMID:21637801
- hdr (hematopoietic death receptor): acts upstream of or within, IMP PMID:16413388
- pycard (PYD and CARD domain containing): acts upstream of or within, IPI with caspa PMID:12464617
- rad21a (RAD21 cohesin complex component a): acts upstream of or within, IMP PMID:21637801
- tp53 (tumor protein p53): acts upstream of or within, IMP PMID:16888646

Shown not to apply (1):
- bida (BH3 interacting domain death agonist): acts upstream of or within, IMP PMID:16888646
